Transcription factor: ZNF787 (zinc finger protein 787)
Species: Homo sapiens
Database: ChEA3 tissue library, all tissues
Content: genes co-expressed with the factor in samples of this tissue

Co-expressed genes (300):
ZNF865, SCAF1, GNB2, U2AF2, DAZAP1, KLF16, PPP6R1, NELFB, NACC1, CENPB, IRAK1, DCAF15, ERF, TRIM28, OGFR, MAP2K2, REXO1, AKT1S1, FBXL19, STRN4, RAB35, PPP1R14B, DVL1, ATAD3A, UPF1,
SENP3, SF3A2, UBE2M, APH1A, PRPF19, SLC4A2, ANAPC2, KIAA2013, CSNK1G2, RPS6KA4, KHSRP, DDX54, PTBP1, TMEM250, ZNF598, TMEM259, CAPN15, NCLN, CLUH, INTS1, PHRF1, SART1, SLC2A4RG, SDF4, CDC34,
BAG6, SCRIB, FBRSL1, RAVER1, SMG5, CARM1, PKN1, ZNF777, PRR12, MOGS, CTDNEP1, ZNF768, MAZ, POLRMT, CAPNS1, XAB2, USF2, HNRNPL, FBRS, DHX37, GATAD2A, DAPK3, MAPKAPK2, BAX, AKT1,
PPP1R12C, TRAF7, SEPTIN9, ISOC2, IRF2BP1, UBE2S, H2AX, PRKCSH, ESRRA, GSK3A, LONP1, TKT, PTPA, DNM2, HDGF, ALYREF, CLCN7, BTBD2, TAOK2, GRINA, REPIN1, ZNF316, MED25, AP3D1, SBNO2,
EIF3B, GIPC1, CLASRP, PES1, PTGES2, SMARCD2, SZRD1, HNRNPUL1, SBF1, MAP3K11, LMNB2, CNOT3, RBM42, ATP6V0C, EPN1, ATXN7L3, H1-10, ABCD1, ATXN2L, VARS1, STK11, SPINDOC, EEF1D, MTA1, MGAT4B,
RAB5C, NCOR2, CSK, PNPLA6, SLC52A2, MBD3, VASP, GRK6, CIC, CHMP4B, SYMPK, PGAP6, MYBBP1A, WDR81, PPDPF, DHX34, RPL28, RPS9, FBXL6, TFE3, CHERP, SLC25A10, AXIN1, CCDC71, MLLT1,
SELENOO, HIRA, IMPDH1, PRRC2A, INO80E, DUS1L, UNC93B1, SH3BP5L, CDC37, FLII, CPSF1, ZYX, UBALD2, NOP53, GAK, RAB1B, NUCB1, PCNX3, CLPTM1, INPPL1, TGFB1, LRRC59, CTDSP1, GAA, RXRA,
THOP1, MAFK, EEF2, RANGAP1, GRK2, ZMYND19, USP19, SNRNP70, ACTN4, MYO9B, MGAT1, NDOR1, PLEKHM2, SLC38A10, KDM5C, PSMD3, PBX2, ZNF282, SETD1A, TBC1D10B, SRF, TRMT61A, TOMM40, RPL8, EIF3G,
ADAM15, AP5B1, EHBP1L1, CPTP, POLD1, ABHD17A, GNAI2, E2F1, MAFG, AMDHD2, CTB-50L17.10, PTPN23, MAF1, STK40, STUB1, ARFGAP1, SUPT5H, SH3BP1, EML3, SH2B2, CHPF2, HSF1, SCYL1, TCF3, SF1,
AP5Z1, FURIN, ZNF205, MRPL12, INF2, DNAJC5, LMF2, FBXW5, NECTIN2, RPUSD1, NR2F6, YBX1, PIEZO1, ATP13A1, PRELID1, GTPBP6, CORO1B, CEBPB, EFHD2, BSG, TRIP6, AP1B1, UBTD1, HCFC1, PPP1R9B,
RNF40, G6PD, VPS37C, ANXA11, ADRM1, EIF4G1, KMT2B, CYBA, ARHGEF2, MAN2B1, AKT2, AURKAIP1, ARHGEF18, CAPN1, VPS51, MEPCE, CEP170B, LRFN4, UBALD1, LASP1, SLC27A4, GRN, GFER, LRRC45, PPAN,
TELO2, RALY, TRABD, PIM3, ZDHHC5, MARK2, NOP9, SRM, TYK2, PRKACA, MAP2K7, GRAMD1A, CCAR2, SHB, MGRN1, FASTK, PPIF, SLC66A2, YKT6, SLC16A3, TMUB1, RNF187, GPAA1, PCBP1, ZMIZ2
